Relations of Homo sapiens KCNK4 in curated interaction databases, through Pathway Commons

KCNK4 interacts with CRYGB (BioGRID) [PMID 33961781]; DIDO1 (IntAct/BioGRID) [PMID 21988832]; GOLGA5 (BioGRID) [PMID 33961781]; NDFIP1 (BioGRID) [PMID 33961781]; ORMDL1 (IntAct/BioGRID) [PMID 32296183]; RPL14 (IntAct/BioGRID) [PMID 21988832]; TMEM161A (BioGRID) [PMID 33961781]; TMEM87A (BioGRID) [PMID 33961781].